Organism: Homo sapiens
Source: Harmonizome dataset HMDB Metabolites of Enzymes
Set type: metabolite
Association: protein-metabolite associations by manual literature curation
Measurement: association by literature curation

Genes (34):
APOA1, APOA4, APOA5, APOB, APOC3, APOE, CD36, CEL, CES1, CETP, CPT1A, CPT1B, CPT2, DGAT1, DGAT2, LIPA, LIPC, LIPE, LIPF, LIPG, LPL, MGLL, MOGAT1, MOGAT2, MOGAT3,
MTTP, P4HB, PLB1, PNLIP, PNLIPRP1, PNLIPRP2, PNPLA3, PNPLA4, SLC27A1

Gene set: TG(18:0/18:2(9Z,12Z)/18:4(6Z,9Z,12Z,15Z))
Link: http://www.hmdb.ca/metabolites/HMDB45094
